Set: BL1231 (BRD8)
Species: Homo sapiens
Database: Harmonizome dataset NURSA Protein Complexes
Set type: protein complex
Association: protein-protein complex associations by identification of protein in complex recovered using IP-MS
Measurement: protein complex by immuno-precipitation followed by mass spectrometry

Genes (87):
ACTB, ANLN, API5, BRD8, CCAR2, CCT3, CRY2, DCD, DDX39A, DDX3Y, DDX5, DSG1, DSP, EEF1A1, EIF4A1, EIF4A3, EXOSC10, EXOSC3, EXOSC9, FEN1, FHL3, FRYL, GTF2I, HLTF, HNRNPK,
HNRNPM, HNRNPU, HSP90AA1, HSP90AB1, HSPA1A, HSPA1L, HSPA5, HSPA8, ITIH2, KHSRP, LMNA, MAD1L1, MATR3, MKI67, MORF4, MRGBP, MTA3, MYH9, MYL6, NAT10, NFYA, NLRP10, NOLC1, NOP2, NPM1,
NUCLEOLIN, NUMA1, PARP1, PBRM1, PCBP2, PER1, POLDIP3, PTBP1, RAVER1, RBBP4, RBM10, RFC2, RFC3, RFC4, RFC5, RPL13, RPL7, RPL8, RPS4X, RUVBL1, RUVBL2, SHROOM3, SMARCB1, SMARCC2, SMARCE1,
SP1, TARDBP, TNPO2, TOP2A, TOP2B, TRIM28, TRIP13, TUBA1C, TUBA4A, TUBB, TUBB4B, VIM
